microRNA set: positive regulation of protein neddylation (GO:2000436)
Species: Homo sapiens
Database: miEAA, GO Annotations indirect mature

microRNAs (137):
hsa-miR-1-3p, hsa-miR-106b-5p, hsa-miR-1207-5p, hsa-miR-1226-5p, hsa-miR-1228-3p, hsa-miR-1233-3p, hsa-miR-1234-3p, hsa-miR-124-3p, hsa-miR-125a-3p, hsa-miR-1270, hsa-miR-1277-5p, hsa-miR-129-1-3p, hsa-miR-129-2-3p, hsa-miR-1303, hsa-miR-130a-3p, hsa-miR-130b-3p, hsa-miR-144-3p, hsa-miR-148a-3p, hsa-miR-148b-3p, hsa-miR-149-5p, hsa-miR-152-3p, hsa-miR-155-5p, hsa-miR-16-1-3p, hsa-miR-16-5p, hsa-miR-17-5p,
hsa-miR-185-5p, hsa-miR-18a-5p, hsa-miR-191-5p, hsa-miR-1910-3p, hsa-miR-192-5p, hsa-miR-19a-3p, hsa-miR-19b-3p, hsa-miR-2053, hsa-miR-2113, hsa-miR-215-5p, hsa-miR-223-5p, hsa-miR-26b-5p, hsa-miR-27a-3p, hsa-miR-27b-3p, hsa-miR-298, hsa-miR-299-5p, hsa-miR-300, hsa-miR-301a-3p, hsa-miR-301b-3p, hsa-miR-302a-5p, hsa-miR-30a-5p, hsa-miR-30b-5p, hsa-miR-30c-5p, hsa-miR-30d-5p, hsa-miR-30e-5p,
hsa-miR-3149, hsa-miR-3152-3p, hsa-miR-3190-5p, hsa-miR-3606-3p, hsa-miR-3614-5p, hsa-miR-3616-3p, hsa-miR-3658, hsa-miR-3663-5p, hsa-miR-3666, hsa-miR-3672, hsa-miR-3714, hsa-miR-371a-5p, hsa-miR-371b-5p, hsa-miR-372-5p, hsa-miR-373-5p, hsa-miR-375-3p, hsa-miR-378a-5p, hsa-miR-381-3p, hsa-miR-3910, hsa-miR-3919, hsa-miR-3926, hsa-miR-3934-5p, hsa-miR-3942-3p, hsa-miR-4295, hsa-miR-4306,
hsa-miR-4433a-3p, hsa-miR-4436b-3p, hsa-miR-4531, hsa-miR-454-3p, hsa-miR-4632-5p, hsa-miR-4644, hsa-miR-4690-3p, hsa-miR-4693-3p, hsa-miR-4696, hsa-miR-4709-5p, hsa-miR-4722-5p, hsa-miR-4736, hsa-miR-4763-3p, hsa-miR-4786-5p, hsa-miR-483-3p, hsa-miR-491-3p, hsa-miR-5009-3p, hsa-miR-5011-5p, hsa-miR-5100, hsa-miR-511-3p, hsa-miR-513a-3p, hsa-miR-513c-3p, hsa-miR-5192, hsa-miR-5197-5p, hsa-miR-539-5p,
hsa-miR-548ac, hsa-miR-548bb-3p, hsa-miR-548d-3p, hsa-miR-548h-3p, hsa-miR-548s, hsa-miR-548z, hsa-miR-5580-3p, hsa-miR-5680, hsa-miR-5685, hsa-miR-569, hsa-miR-6083, hsa-miR-616-5p, hsa-miR-620, hsa-miR-624-3p, hsa-miR-640, hsa-miR-6511a-5p, hsa-miR-6721-5p, hsa-miR-6734-5p, hsa-miR-6735-5p, hsa-miR-6747-3p, hsa-miR-6778-3p, hsa-miR-6790-3p, hsa-miR-6821-3p, hsa-miR-6831-3p, hsa-miR-6834-5p,
hsa-miR-6835-3p, hsa-miR-6843-3p, hsa-miR-6848-3p, hsa-miR-6849-3p, hsa-miR-6864-3p, hsa-miR-6879-5p, hsa-miR-7107-5p, hsa-miR-7150, hsa-miR-764, hsa-miR-769-5p, hsa-miR-7843-5p, hsa-miR-7852-3p
